Organism: Homo sapiens
Source: Harmonizome dataset DisGeNET Gene-Phenotype Associations
Set type: phenotype
Association: gene-phenotype associations curated from genetic association studies
Measurement: genetic association by data aggregation from genome-wide association and other genetic association studies

Genes (7):
ABCD4, LMBRD1, MMAA, MMAB, MMACHC, MMADHC, PRDX1

Set: Decreased Adenosylcobalamin
Decreased concentration of adenosylcobalamin. Adenosylcobalamin is one of the active forms of vitamin B12. (Human Phenotype Ontology, HP_0003145)
Link: https://www.disgenet.org/browser/0/1/0/C1848556
